Organism: Homo sapiens
Source: Harmonizome dataset Tabula Sapiens Gene-Cell Associations
Set type: cell type
Association: gene-cell type associations by differential expression of gene across cell types
Measurement: gene expression by RNA-seq

Genes (100):
- TTN (titin)
- PRPS2 (phosphoribosyl pyrophosphate synthetase 2)
- ENO3 (enolase 3)
- TPM1 (tropomyosin 1)
- HACD1 (3-hydroxyacyl-CoA dehydratase 1)
- ABCA3 (ATP binding cassette subfamily A member 3)
- NEFH (neurofilament heavy chain)
- NREP (neuronal regeneration related protein)
- HBA2 (hemoglobin subunit alpha 2)
- FITM1 (fat storage inducing transmembrane protein 1)
- HBA1 (hemoglobin subunit alpha 1)
- KHK (ketohexokinase)
- FXYD2 (FXYD domain containing ion transport regulator 2)
- EEF1A2 (eukaryotic translation elongation factor 1 alpha 2)
- AGMAT (agmatinase (putative))
- CSTB (cystatin B)
- RAB11FIP3 (RAB11 family interacting protein 3)
- TCAP (titin-cap)
- MYH7B (myosin heavy chain 7B)
- PYGM (glycogen phosphorylase, muscle associated)
- CNOT6L (CCR4-NOT transcription complex subunit 6 like)
- GATM (glycine amidinotransferase)
- STAT4 (signal transducer and activator of transcription 4)
- ROM1 (retinal outer segment membrane protein 1)
- TMEM38A (transmembrane protein 38A)
- PKIA (cAMP-dependent protein kinase inhibitor alpha)
- BAMBI (BMP and activin membrane bound inhibitor)
- OBSCN (obscurin, cytoskeletal calmodulin and titin-interacting RhoGEF)
- PBLD (phenazine biosynthesis like protein domain containing)
- MLLT11 (MLLT11 transcription factor 7 cofactor)
- SLC25A4 (solute carrier family 25 member 4)
- VSIG8 (V-set and immunoglobulin domain containing 8)
- LAPTM4B (lysosomal protein transmembrane 4 beta)
- SC5D (sterol-C5-desaturase)
- CRYZ (crystallin zeta)
- AK4 (adenylate kinase 4)
- ACP5 (acid phosphatase 5, tartrate resistant)
- EMC10 (ER membrane protein complex subunit 10)
- PFKP (phosphofructokinase, platelet)
- GSTM3 (glutathione S-transferase mu 3)
- DOK4 (docking protein 4)
- CRYAB (crystallin alpha B)
- FLNC (filamin C)
- AKR1B1 (aldo-keto reductase family 1 member B)
- NAV1 (neuron navigator 1)
- CLIC3 (CLIC family member 3)
- CACNB2 (calcium voltage-gated channel auxiliary subunit beta 2)
- NEFM (neurofilament medium chain)
- LPCAT1 (lysophosphatidylcholine acyltransferase 1)
- PEG10 (paternally expressed 10)
- ABCG2 (ATP binding cassette subfamily G member 2 (JR blood group))
- ACTA1 (actin alpha 1, skeletal muscle)
- SLC3A1 (solute carrier family 3 member 1)
- GCHFR (GTP cyclohydrolase I feedback regulator)
- SNTA1 (syntrophin alpha 1)
- ISYNA1 (inositol-3-phosphate synthase 1)
- NKX3-1 (NK3 homeobox 1)
- PPP1R12B (protein phosphatase 1 regulatory subunit 12B)
- FDX1 (ferredoxin 1)
- HOPX (HOP homeobox)
- NEB (nebulin)
- FADS2 (fatty acid desaturase 2)
- C1QB (complement C1q B chain)
- SLC12A5 (solute carrier family 12 member 5)
- RNF152 (ring finger protein 152)
- ATP6V1G2 (ATPase H+ transporting V1 subunit G2)
- PBX4 (PBX homeobox 4)
- SLC4A4 (solute carrier family 4 member 4)
- SERPINE1 (serpin family E member 1)
- SERPINE2 (serpin family E member 2)
- FABP3 (fatty acid binding protein 3)
- AK5 (adenylate kinase 5)
- TSPAN2 (tetraspanin 2)
- S100A1 (S100 calcium binding protein A1)
- MDH1 (malate dehydrogenase 1)
- SOX12 (SRY-box transcription factor 12)
- DUSP4 (dual specificity phosphatase 4)
- ESR1 (estrogen receptor 1)
- PIPOX (pipecolic acid and sarcosine oxidase)
- MUC1 (mucin 1, cell surface associated)
- TNNI1 (troponin I1, slow skeletal type)
- RAMP1 (receptor activity modifying protein 1)
- COL1A1 (collagen type I alpha 1 chain)
- MUC12 (mucin 12, cell surface associated)
- KCNQ5 (potassium voltage-gated channel subfamily Q member 5)
- MB (myoglobin)
- APOBEC3H (apolipoprotein B mRNA editing enzyme catalytic subunit 3H)
- LYPD3 (LY6/PLAUR domain containing 3)
- MYH11 (myosin heavy chain 11)
- NCAM1 (neural cell adhesion molecule 1)
- DENND5B (DENN domain containing 5B)
- CCDC141 (coiled-coil domain containing 141)
- SDK2 (sidekick cell adhesion molecule 2)
- PDLIM5 (PDZ and LIM domain 5)
- NAT14 (N-acetyltransferase 14 (putative))
- CREM (cAMP responsive element modulator)
- TREM1 (triggering receptor expressed on myeloid cells 1)
- KBTBD11 (kelch repeat and BTB domain containing 11)
- SYNGR3 (synaptogyrin 3)
- BDH2 (3-hydroxybutyrate dehydrogenase 2)

Gene list: Muscle-t cell
t cell from muscle associated with CL_0000084 (Tabula Sapiens)
